# PMC2742312-1479-7364-3-3-221-S3.PDF-349-CDK3 CDK3

Organism: Homo sapiens
Source: Enrichr library Rummagene kinases
Set type: gene sets mined from supplementary tables of open-access papers
Resource: https://rummagene.com/

Genes (13):
AANAT, CYGB, EVPL, EXOC7, FOXJ1, GALR2, MGAT5B, RHBDF2, SEC14L1, SPHK1, SRSF2, TMC6, TMC8

Study: PMC2742312
